PC(16:0/18:4(6Z,9Z,12Z,15Z))
Homo sapiens, Harmonizome dataset HMDB Metabolites of Enzymes

Link: http://www.hmdb.ca/metabolites/HMDB07976
Set type: metabolite
Association: protein-metabolite associations by manual literature curation
Measurement: association by literature curation

Genes (77):
PEBP1, ATP8B4, PLA2G2E, PITPNA, PLA2G15, PEBP4, PLA2G4B, LYPLA2, CEPT1, LYPLA1, BDH1, ATP11B, PITPNM3, MOGAT2, CHKA, SGMS2, PCYT1A, SGMS1, SCGB1A1, PLA2G10, LCAT, PLSCR3, ATP8B1, ATP8A2, LRAT,
PLA2G4A, PLA2G2A, PLD1, PLD3, PLD4, PLD2, PITPNB, PLCD3, ABCB4, ATP9A, ARFGAP1, PLA2G1B, PNPLA6, CLC, ATP10B, PITPNM1, PTDSS1, ATP8B3, ATP8A1, PLA2G2D, ATP10D, PLA2G12B, PLA2G4D, PCYT1B, PLSCR5,
ATP8B2, PITPNM2, LPCAT3, LPCAT2, PLA2G4E, CHPT1, PLSCR2, APOA5, PLA2G5, ATP10A, ATP11C, PLA2G2C, PLA2G4C, PLA2G3, ATP11A, PCTP, PLA2G6, PLB1, PLA2G2F, PLSCR4, PEMT, LPCAT1, PLA2G12A, PLA2G4F, PLSCR1,
PLD6, PLTP
